selenite
Homo sapiens, Harmonizome dataset GeneRIF Biological Term Annotations

Set type: biological term
Association: gene-biological term associations from literature-supported statements describing functions of genes
Measurement: association by literature curation

Genes (17):
EIF2AK3, HLA-E, TXN, ATF4, CYLD, SOD2, AGFG1, CHUK, SEPHS1, TP53, AS3MT, BIRC5, LEF1, CDKN1A, SEPHS2, BIRC3, BIRC2
